Gene set: TG(20:0/20:2n6/16:1(9Z))
Species: Homo sapiens
Database: Harmonizome dataset HMDB Metabolites of Enzymes
Link: http://www.hmdb.ca/metabolites/HMDB45923
Set type: metabolite
Association: protein-metabolite associations by manual literature curation
Measurement: association by literature curation

Genes (34):
APOA1, APOA4, APOA5, APOB, APOC3, APOE, CD36, CEL, CES1, CETP, CPT1A, CPT1B, CPT2, DGAT1, DGAT2, LIPA, LIPC, LIPE, LIPF, LIPG, LPL, MGLL, MOGAT1, MOGAT2, MOGAT3,
MTTP, P4HB, PLB1, PNLIP, PNLIPRP1, PNLIPRP2, PNPLA3, PNPLA4, SLC27A1
